# prion loss: increased

Organism: Saccharomyces cerevisiae S288C
Source: Saccharomyces Genome Database phenotype annotations

The conversion from the state of having prions to the state of being prion-free.

Genes whose perturbation gives this phenotype (24):
- APJ1 (Apj1p): overexpression, classical genetics, overexpression results in increased prion curing PMID:21379326
- ARG82 (inositol polyphosphate multikinase): reduction of function, classical genetics PMID:28923943
- BTN2 (Btn2p): overexpression, classical genetics, increased curing of mitotically stable [URE3] prion variant strains; 70% loss after 3 days PMID:18833194; overexpression, classical genetics, elevated temperature (37°C), propagation of the prion state is impaired during heat stress PMID:22718905; overexpression, classical genetics, increased curing of the [URE3] prion; prevented by deficiency of 60S ribosomal subunit genes, or ove PMID:33857305
- CUR1 (Cur1p): overexpression, classical genetics, increased curing of mitotically stable [URE3] prion variant strains; 70% loss after 3 days PMID:18833194; overexpression, classical genetics, elevated temperature (37°C), propagation of the prion state is impaired during heat stress PMID:22718905; overexpression, classical genetics, increased curing of the [URE3] prion; prevented by deficiency of 60S ribosomal subunit genes, or ove PMID:33857305
- CYC8 (transcription regulator CYC8): overexpression, classical genetics PMID:23358669
- GPG1 (Gpg1p): overexpression, classical genetics PMID:19129493
- HSP104 (chaperone ATPase HSP104): null, classical genetics PMID:20014044; overexpression, classical genetics PMID:23045389
- NEW1 (New1p): overexpression, classical genetics PMID:23358669
- PIN2 (Pin2p): overexpression, classical genetics PMID:23358669
- PIN3 (Pin3p): overexpression, classical genetics PMID:23358669
- PIN4 (Pin4p): overexpression, classical genetics PMID:23358669
- RNQ1 (prion domain-containing protein RNQ1): null, classical genetics PMID:20014044
- SIS1 (type II HSP40 co-chaperone SIS1): repressible, classical genetics PMID:19026788; overexpression, classical genetics, 2-fold overexpression results in increased prion curing PMID:21379326; repressible, classical genetics, depletion results in increased prion curing; 50% loss after 9-10 generations PMID:21379326; 1 more
- SSA1 (Hsp70 family ATPase SSA1): overexpression, classical genetics, aggregates increase in size, decrease in number, and become diluted during cell division; effect is  PMID:19422835; null, classical genetics, elevated temperature (39°C) PMID:21392508; dominant negative, classical genetics, dominantly increases prion curing PMID:21379326
- SSA2 (Hsp70 family chaperone SSA2): unspecified, classical genetics, strong defect in prion maintenance PMID:14755636; unspecified, classical genetics, slight defect in prion maintenance PMID:14755636; unspecified, classical genetics, strong effect PMID:18562668; 3 more
- SSA3 (Hsp70 family ATPase SSA3): null, classical genetics, elevated temperature (39°C) PMID:21392508
- SSA4 (Hsp70 family chaperone SSA4): null, classical genetics, elevated temperature (39°C) PMID:21392508
- SSE1 (adenyl-nucleotide exchange factor SSE1): null, classical genetics, prion maintenance is lost PMID:21379326; overexpression, classical genetics, increased prion curing; > 92% of transformants PMID:21379326
- SSE2 (adenyl-nucleotide exchange factor SSE2): overexpression, classical genetics, increased prion curing; > 92% of transformants PMID:21379326
- STE18 (Ste18p): overexpression, classical genetics PMID:23358669
- SUP35 (translation termination factor GTPase eRF3): dominant negative, classical genetics, SUP35-G58D lowers kinetic stability of associated amyloid, enhancing its fragmentation by molecular  PMID:29084237
- TAH1 (Tah1p): overexpression, classical genetics, increased prion curing in 80% of colonies; the N-terminal TPR domain is indispensable for prion curi PMID:33811921
- YCK1 (serine/threonine protein kinase YCK1): overexpression, classical genetics PMID:23358669
- YDJ1 (type I HSP40 co-chaperone YDJ1): null, classical genetics, increased prion curing PMID:21379326; overexpression, classical genetics, overexpression results in increased prion curing PMID:21379326; unspecified, classical genetics, C-terminal region required for prion maintenance PMID:21379326
